ash1 (absent, small, or homeotic discs 1) (part 3 of 3)
Drosophila melanogaster, GTRD 18.06

Method: at least one ChIP-seq meta-cluster of the factor in the promoter, -1000 to +100 bp from the transcription start site

Bound genes, continued:
mir-4918 mir-4942 mir-4943 mir-4949 mir-4955 mir-4957 mir-4958 mir-4962 mir-4968 mir-4974 mir-4975 mir-4977 mir-4978 mir-4980 mir-4981 mir-4985 mir-8 mir-927 mir-9374 mir-9377 mir-9380 mir-9384 mir-954 mir-966 mir-967
mir-982 mir-986 mir-994 mir-995 mir-996 mir-ban Miro mirr Mis12 Mitf Mitofilin mkg-p Mkk4 Mkp MKP-4 Mkp3 Mkrn1 Mks1 Mlc-c mld mldr mle Mlf Mlh1 mlt
MME1 Mmp1 Mmp2 Mms19 mms4 mmy Mnat9 mnb mnd MnM Mnn1 Mnr Mnt Mo25 Mob2 Mob3 Mob4 Moca-cyp Mocs1 Mocs2A Mocs2B mod mod(mdg4) modSP Moe
mof moi mol Mon1 mon2 Mondo moody moon mop mor mora morgue Mov10 MP1 Mpc1 Mpcp2 Mpp6 Mppe Mps1 Mpv17 mr mRF1 MRG15 MrgBP Mrgn1
mri mrj Mrm2 mrn mRNA-cap MRP Mrp4 mRpL1 mRpL10 mRpL11 mRpL12 mRpL13 mRpL14 mRpL15 mRpL16 mRpL17 mRpL18 mRpL19 mRpL2 mRpL20 mRpL21 mRpL22 mRpL23 mRpL24 mRpL27
mRpL28 mRpL3 mRpL30 mRpL32 mRpL33 mRpL34 mRpL35 mRpL36 mRpL37 mRpL38 mRpL39 mRpL4 mRpL40 mRpL41 mRpL42 mRpL43 mRpL44 mRpL45 mRpL46 mRpL47 mRpL48 mRpL49 mRpL50 mRpL51 mRpL52
mRpL53 mRpL54 mRpL55 mRpL9 mRpS10 mRpS11 mRpS14 mRpS16 mRpS17 mRpS18A mRpS18B mRpS18C mRpS2 mRpS21 mRpS22 mRpS23 mRpS24 mRpS25 mRpS26 mRpS28 mRpS29 mRpS30 mRpS31 mRpS33 mRpS34
mRpS35 mRpS6 mRpS7 mRpS9 mRRF1 mRRF2 mrt Mrtf mrva ms(3)K81 msb1l MSBP msd1 msd5 Msh6 msi msk msl-1 msl-2 msl-3 msn Msp300 msps MsrA mst
Mst36Fa Mst85C Mt2 mt:ATPase6 mt:ATPase8 mt:CoII mt:CoIII mt:Cyt-b mt:lrRNA mt:ND3 mt:ND4L mt:ND5 mt:ori mt:tRNA:Ala-TGC mt:tRNA:Arg-TCG mt:tRNA:Asp-GTC mt:tRNA:Cys-GCA mt:tRNA:Glu-TTC mt:tRNA:Gly-TCC mt:tRNA:His-GTG mt:tRNA:Leu-TAA mt:tRNA:Lys-CTT mt:tRNA:N mt:tRNA:Pro-TGG mt:tRNA:Ser-GCT
mt:tRNA:Ser-TGA mt:tRNA:Tyr-GTA mt:tRNA:Val-TAC MTA1-like Mtap Mtch mtd mtDNA-helicase mTerf3 mTerf5 MTF-1 mtgo mth Mthfs mthl1 mthl10 mthl14 mthl15 mthl2 mthl3 mthl5 mthl7 mthl9 Mtl mtm
Mtmr6 MtnA MtnB MtnD MtnE mTor Mtp Mtpalpha MTPAP Mtpbeta Mtr4 mts mtsh mtSSB mTTF mtTFB2 mu2 mub muc mud Mul1 Mulk Mur11Da Mur2B mura
mus101 mus201 mus301 mus304 mus312 mus81 muskelin mute Muted Mvb12 Mvd Mvk Mvl mwh mxc mxt Myb Mybbp1A Myc myd Myd88 myo Myo28B1 Myo31DF Myo61F
Myo95E MYPT-75D mys Mys45A Myt1 N Naa15-16 Naa20A Naa30A Naa35 Naa40 Naa60 Naa80 Naam Nab2 nac Nacalpha nAChRalpha7 nAChRbeta3 NaCP60E Nadk1a Nadk1b Nadk2 Nadsyn Nagk
Naglu nahoda Nak nan nanos NANS Nap1 NaPi-III Naprt Nasp NAT1 Naus Naxd Naxe Nbr nbs NC2alpha NC2beta Nca Ncc69 ncd nclb ncm Ncoa6 Nct
ND-13A ND-13B ND-15 ND-18 ND-19 ND-20 ND-23 ND-24 ND-30 ND-39 ND-42 ND-49 ND-51 ND-75 ND-ACP ND-AGGG ND-ASHI ND-B12 ND-B14 ND-B14.5A ND-B14.5B ND-B14.7 ND-B15 ND-B16.6 ND-B17
ND-B17.2 ND-B18 ND-B22 ND-B8 ND-MLRQ ND-MNLL ND-MWFE ND-PDSW ND-SGDH Ndae1 Ndc1 Ndc80 Ndf Ndfip NdufA3 NdufV3 neb Neb-cGP nebu Nedd4 Nedd8 nej Nek2 Nelf-A NELF-B
Nelf-E Nemp nemy Neos Nep1 Nep7 Nepl12 Nepl19 Nepl20 Nepl21 Nepl3 Nepl4 Nepl8 Nepl9 nero nes nesd net NetA NetB neur Neurl4 Nf-YA Nf-YB Nf-YC
Nf1 NFAT Nhe1 Nhe2 Nhe3 NHP2 NijA NijB NimB1 NimB4 NimB5 NimC1 NimC3 Nin ninaB ninaD ninaG NiPp1 Nipped-A Nipped-B Nipsnap NitFhit nito NK7.1 NKAIN
nkd NLaz Nle Nlp nmd Nmd3 Nmda1 Nmdmc nmdyn-D6 nmdyn-D7 Nmnat nmo Nmt Nnf1a Nnf1b Nnk Nnp-1 NO66 Noa36 noc Noc1 Noc2 Noc3 nocte nod
noi nolo nom Non1 Non2 Non3 nonA nonA-l nonC Nop10 Nop17l nop5 Nop56 Nop60B nopo Nopp140 norpA Nost not Not1 Not10 Not11 Not3 Np NP15.6
Npc1a Npc2a Npc2b Npc2e Nph Npl4 Nprl2 Nprl3 Nrd1 Nrg Nrk Nrt nrv1 nrv2 Nrx-1 Nrx-IV Ns1 Ns2 Ns3 Ns4 NSD Nse1 Nse4 Nsf2 nsl1
nSMase nst Nsun2 Nt5a Nt5b Nt5c Ntan1 ntc Ntf-2 Ntf-2r Nthl1 Ntmt NTPase NtR Nuak nub Nubp1 Nubp2 Nubpl NUCB1 nudC nudE nuf Nuf2 Nufip
Nulp1 numb Nup107 Nup133 Nup153 Nup154 Nup160 Nup188 Nup205 Nup214 Nup35 Nup358 Nup37 Nup43 Nup44A Nup50 Nup54 Nup58 Nup62 Nup75 Nup93-1 Nup93-2 Nup98-96 Nurf-38 nwk
nxf2 Nxf3 nxf4 Nxt1 O-fut1 O-fut2 oaf Oat Oatp30B Oatp58Dc Oatp74D obe Obp47b Obp56b Obp93a Obp99b Obp99c oc ocm Ocrl Oda Odj Oga Ogdh Ogg1
ogre ohgt okr olf186-M Oli omd ome opa Opa1 Opbp opm Optix or Or49b Or59a Or67b Or71a Or88a Or92a Orai orb orb2 Orc2 Orc3 Orc4
Orc5 Orc6 Orcokinin Orct Orct2 orion ORMDL Orp8 osa Osbp Oscillin Oseg1 Oseg6 osi Osi2 osp Ost48 OstDelta Ostgamma osy Ote otp out ova ox
OXA1L Oxp oxt oys p p115 p120ctn p130CAS p23 p24-1 P32 p38a p38b p47 p53 P58IPK P5CDh1 P5cr P5cr-2 pAbp Pabp2 pad Paf-AHalpha Paics pain
Paip1 Paip2 Pak Pak3 Pal1 pall pan PAN2 PAN3 Panx papi PAPLA1 Papss Papst2 par-1 par-6 Parg Paris park Parp1 parvin pasha pasi1 pasi2 Pask
Past1 Pat1 path Patj Patr-1 Patronin Patsas pav Pax Pbgs pbl Pbp45 Pbp49 Pbp95 Pc PCB Pcd Pcf11 pch2 PCID2 Pcif1 pck Pcl pcm Pcmt
PCNA PCNA2 pcs pcx Pcyt1 PDCD-5 Pdcd4 Pde11 Pde6 Pde8 Pde9 pdgy Pdha Pdhb Pdk Pdk1 pdm3 Pdp Pdp1 Pdrg1 pds5 Pdss2 Pdxk PDZ-GEF pea
peb Pect Pef peg PEK pelo pen-2 peng Pep Pepck1 Pepck2 Peritrophin-A pes Pex1 Pex10 Pex11ab Pex11c Pex12 Pex13 Pex14 Pex16 Pex19 Pex2 Pex3 Pex5
Pex6 Pez Pfas Pfdn1 Pfdn2 Pfdn4 Pfdn5 Pfdn6 Pfk Pfrx Pgam5 Pgant1 Pgant3 Pgant35A Pgant5 Pgant6 Pgant7 Pgant9 PGAP1 PGAP2 PGAP3 PGAP5 pgc Pgd Pgi
Pgk Pgls Pglym78 Pgm1 Pgm2a PGRP-LA PGRP-LB PGRP-LC PGRP-LD PGRP-LF PGRP-SA PGRP-SD PGS1 ph-d ph-p PH4alphaEFB Phae1 Phax Phb1 Phb2 PheRS-m Phf5a Phf7 PhKgamma Phm
pho phol phr phr6-4 Phs phtf Phyhd1 PI31 Pi3K21B Pi3K59F Pi3K68D Pi3K92E Pi4KIIalpha Pi4KIIIalpha pic PICK1 pico Picot pie Piezo Pif1 Pif1A Pif1B PIG-A PIG-B
PIG-C PIG-F PIG-G PIG-H PIG-K PIG-L PIG-M PIG-N PIG-O PIG-P PIG-Q PIG-T PIG-U PIG-V PIG-Wa PIG-Wb PIG-X PIG-Z pigeon pigs Pih1D1 pim Pink1 Pino pins
pinta PIP4K pippin pira Pis Pisd pit pita Pits Pitslre piwi pix pk Pka-C1 Pka-C3 Pka-R1 Pka-R2 pkaap Pkc53E Pkc98E PKD Pkn Plap Plc21C PLCXD
Pld3 Pldn Plekhm1 PlexA PlexB Pli pll Plod Plp plu plum plx Plzf PMCA Pmi Pmm2 PMP34 Pms2 Pmvk pn Pngl PNKP Pnn PNPase pnr
pns pnt pnut PNUTS Poc1 pod1 poe Pof PolA1 PolA2 PolD1 PolD2 PolD3 POLDIP2 PolE1 PolE2 PolE4 PolG2 PolH PolI polo PolQ Polr1A Polr1B Polr1C
Polr1D Polr1E Polr1F Polr1H Polr2A Polr2B Polr2C Polr2D Polr2E Polr2F Polr2G Polr2H Polr2I Polr2J Polr2K Polr2L Polr2M Polr3A Polr3B Polr3C Polr3D Polr3E Polr3F Polr3G Polr3H
Polr3I Polr3K PolrMT polybromo PolZ1 PolZ2 Pomp pon pont Pop1 Pop2 Pop4 Pop5 por porin POSH Poxm Pp1-87B Pp1alpha-96A Pp2A-29B Pp2B-14D Pp2C1 Pp4-19C Ppa ppan
Ppat-Dpck Ppcdc Ppcs PpD3 Pph13 ppk12 ppk29 ppk5 ppl Ppn PPO3 Ppox PPP1R15 PPP4R2r pps Ppt1 Ppt2 PpV pr prage PRAS40 Prat PrBP prd1 pre-mod(mdg4)-AA
pre-mod(mdg4)-AB pre-mod(mdg4)-AD pre-mod(mdg4)-AE pre-mod(mdg4)-B pre-mod(mdg4)-C pre-mod(mdg4)-E pre-mod(mdg4)-G pre-mod(mdg4)-H pre-mod(mdg4)-I pre-mod(mdg4)-J pre-mod(mdg4)-K pre-mod(mdg4)-L pre-mod(mdg4)-N pre-mod(mdg4)-O pre-mod(mdg4)-P pre-mod(mdg4)-T pre-mod(mdg4)-U pre-mod(mdg4)-V pre-mod(mdg4)-W pre-mod(mdg4)-X pre-mod(mdg4)-Y pre-mod(mdg4)-Z prel Prestin prg
Prim2 primo-1 Prip PRL-1 prod promL ProRS-m Prosalpha2 Prosalpha3 Prosalpha4 Prosalpha5 Prosalpha6 Prosalpha7 Prosap Prosbeta1 Prosbeta2 Prosbeta2R2 Prosbeta3 Prosbeta4 Prosbeta5 Prosbeta6 Prosbeta7 Prp16 Prp18 Prp19
Prp3 Prp31 Prp38 Prp39 Prp40 Prp4k Prp5 Prp6 Prp8 Prps Prtl99C prtp Prx2 Prx3 Prx4 Prx5 Prx6a Prx6c ps Psa Psc Psf1 Psf2 Psf3 Psi
psidin PSMG1 Psn psq pst Pstk ptc Pten pths Ptip PTP-ER Ptp10D Ptp4E Ptp52F Ptp61F Ptp69D Ptp99A Ptpa Ptpmeg Ptpmeg2 PTPMT1 Ptth Ptx1 Pu puc
puf pug pum puml Pur-alpha Pus1 Pus10 Pus7 put Pvf1 Pvf2 Pvf3 Pvr px pxb Pxn PXo Pxt pyd pygo PyK Pym pyr Pyroxd1 pyx
pzg QC QIL1 qkr54B qkr58E-1 qkr58E-2 qkr58E-3 qless qm qsm Qsox1 qtc r r-l r2d2 Rab1 Rab10 Rab11 Rab14 Rab18 Rab19 Rab2 Rab21 Rab23 Rab26
Rab27 Rab3-GAP Rab30 Rab32 Rab35 Rab39 Rab3GAP1 Rab4 Rab40 Rab5 Rab6 Rab7 Rab8 Rab9 Rabex-5 RabGGTa RabGGTb RabX1 RabX6 Rac1 Rac2 Rack1 Rad1 Rad17 Rad23
rad50 Rad51D Rad60 Rad9 Rae1 Raf RAF2 RagA-B RagC-D Rai1 Rala RalGPS Ran Ranbp16 Ranbp21 RanBP3 RanBPM RanGAP ranshi Rap1 Rap2l RapGAP1 raptor ras Ras64B
Ras85D RasGAP1 raskol rasp Rassf RASSF8 Rat1 rau Ravus raw rb Rb97D Rbbp5 Rbcn-3A Rbcn-3B Rbf Rbf2 Rbfox1 Rbm13 Rbp1 Rbp1-like Rbp6 Rbpn-5 Rbsn-5 Rca1
Rcc1 Rcd-1 Rcd1 Rcd2 Rcd4 Rcd5 Rchy1 rdgA rdgB rdgBbeta Rdh1 rdog rdx rec Reck RecQ4 RecQ5 red ReepA ReepB Reepl1 ref(2)P Ref1 REG Reg-2
Reg-5 Regnase-1 regucalcin Rel Remo rempA Rep Reph repo Reps rept REPTOR REPTOR-BP retm retn Rev1 RfC3 RfC38 RfC4 RFeSP Rfk Rfx rg Rga Rgk1
Rgl rgn rgr Rh3 Rh4 Rh5 Rhau rhea Rheb rhi rho rho-4 rho-6 rho-7 Rho1 RhoBTB RhoGAP100F RhoGAP15B RhoGAP16F RhoGAP18B RhoGAP19D RhoGAP54D RhoGAP68F RhoGAP71E RhoGAP92B
RhoGAP93B RhoGAPp190 RhoGDI RhoGEF2 RhoGEF3 RhoGEF4 RhoL RhoU Ric RIC-3 ric8a Rich rictor Rif1 Rift rig Rilpl Rim2 rin ringer Rint1 RIOK1 RIOK2 Rip11 Ripalpha
rl Rlb1 Rlip RluA-1 RluA-2 Rm62 Rme-8 rn RN-tre RNASEK RNaseX25 RNaseZ Rnb Rnf11 Rnf146 RNF220 rngo rnh1 rno Rnp4F RnpS1 RnrL RnrS ro robl
robls54B robo1 robo2 Roc1a Roc2 rod Roe1 rogdi roh Rok rols Root Rop roq rost row Rox8 RPA1 Rpe Rph Rpi rpk RpL10 RpL10Ab RpL11
RpL12 RpL13 RpL13A RpL14 RpL15 RpL17 RpL18 RpL18A RpL19 RpL21 RpL22 RpL23 RpL23A RpL24 RpL24-like RpL26 RpL27 RpL27A RpL28 RpL29 RpL3 RpL30 RpL31 RpL32 RpL34a
RpL34b RpL35 RpL35A RpL36 RpL36A RpL37-1 RpL37A RpL38 RpL39 RpL4 RpL40 RpL41 RpL5 RpL6 RpL7 RpL7-like RpL7A RpL8 RpL9 RpLP0 RpLP0-like RpLP1 RpLP2 Rpn1 Rpn10
Rpn11 Rpn12 Rpn13 Rpn2 Rpn3 Rpn5 Rpn6 Rpn7 Rpn8 Rpn9 Rpp14a Rpp14b Rpp20 Rpp21 Rpp25 Rpp30 rpr RpS10a RpS10b RpS11 RpS13 RpS14a RpS14b RpS15 RpS15Aa
RpS15Ab RpS16 RpS17 RpS18 RpS19a RpS19b RpS2 RpS20 RpS21 RpS23 RpS24 RpS25 RpS26 RpS27 RpS27A RpS28a RpS28b RpS29 RpS3 RpS30 RpS3A RpS4 RpS5a RpS6 RpS7
RpS8 RpS9 Rpt1 Rpt2 Rpt3 Rpt3R Rpt4 Rpt5 Rpt6 Rpt6R Rrp1 Rrp4 Rrp40 Rrp42 Rrp45 Rrp46 Rrp47 Rrp5 Rrp6 Rs1 Rsbp15 Rsf1 Rsph1 rswl Rtc1
Rtca RtcB Rtel1 rtet Rtf1 RtGEF Rtnl1 Rtnl2 rtv Rubicon rudhira rumi rump run rush rut rux ry RYBP RyR S S1P S2P S6k S6kII
S6KL SA1 Sac1 Saf-B Saf6 SAK salm salr sals Sam-S SamDC Samtor Samuel san Sans santa-maria Sap-r Sap130 Sap30 Sap47 Sar1 Sara Sarm Sas-4 Sas-6
Sas10 sau sav sax Saysd1 sba Sbat sbb Sbds Sbf sbm Sbp2 sbr Sc2 SC35 scaf scaf6 SCaMC Scamp SCAP SCAR scaRNA:MeU1b-A234 scaRNA:MeU5-C46 scaRNA:MeU5-G38 scaRNA:PsiU5-44
scat SCCRO SCCRO3 SCCRO4 Sce sced scf Scgalpha Scgbeta Schip1 schlank SclA SclB Sclp Scm scny SCOT Scox ScpX Scr scra scramb1 scramb2 scrib Scsalpha1
Scsalpha2 ScsbetaA ScsbetaG scu scyl sd Sdc SdhA Sdhaf3 SdhB SdhBL SdhC SdhD sds22 sdt sea Sec10 Sec13 Sec15 Sec16 Sec20 Sec22 Sec23 Sec24AB Sec24CD
Sec3 Sec31 Sec5 Sec6 Sec61alpha Sec61beta Sec61gamma Sec63 Sec71 Sec8 Secp43 SecS sei Seipin sel SelG SelR SelT Sem1 Sema1a Sema1b Sema2a Sema5c senju sens-2
Septin1 Septin2 Septin4 Septin5 Ser SERCA Serinc SerRS SerT sesB Sesn Set Set1 Set2 Set8 Setd3 Setx SF1 SF2 Sf3a1 Sf3a2 Sf3b1 Sf3b2 Sf3b3 Sf3b5
Sf3b6 sfl Sfmbt Sfp24F Sfp26Ad Sfxn1-3 Sfxn2 Sgf11 Sgf29 sgg sgl sgll Sgs3 Sgsh Sgt Sgt1 Sh3beta SH3PX1 shams Shark Shawn Shc shd shep shf
shg shi Shmt shn shop shot shrb Shrm shtd shu shv sicily sick side-II side-IV side-V side-VII SIDL sif sigmar Sik2 Sik3 Sil1 sim sima
simj Sin1 Sin3A sina sinu sip1 sip2 sip3 Sirt1 Sirt2 Sirt4 Sirt6 Sirt7 Sirup siz Sk1 Sk2 skd Ski6 SKIP Skp2 SkpA SkpB sktl sky
sl slbo Slbp Slc25A46a Slc45-1 SLC5A11 Sld5 sle slgA Slh sli Slik slim Slimp Slip1 SLIRP1 SLIRP2 sll Slmap slmb slmo slo SLO2 Slob sloth1
sloth2 slp1 slp2 slpr Slu7 slv slx1 sm smash SmB SMC1 SMC2 SMC3 SMC5 SMC6 SmD1 SmD2 SmD3 SmE SmF smg Smg5 Smg6 smid Smn
smo Smox smp-30 Smr Sms SMSr Smu1 Smug Smurf Smyd3 Smyd4-1 Smyd4-3 Smyd4-4 Smyd5 sn snama Snap24 Snap29 Snapin sncRNA:128 sncRNA:157 sncRNA:204 sncRNA:254 sncRNA:430t sncRNA:641
sncRNA:649 sncRNA:CR43603 sncRNA:CR43701 snf SNF4Agamma sni Snm1 sno Snoo snoRNA:185 snoRNA:229 snoRNA:291 snoRNA:2R:9445205 snoRNA:2R:9445410 snoRNA:CG31191-a snoRNA:CG43051-a snoRNA:Dek-a snoRNA:Edc3-a snoRNA:gcl-a snoRNA:hts-a snoRNA:Irbp-a snoRNA:M snoRNA:Me18S-A1061 snoRNA:Me18S-A1576 snoRNA:Me18S-A1806
snoRNA:Me18S-A425 snoRNA:Me18S-A469 snoRNA:Me18S-C1096 snoRNA:Me18S-C1366 snoRNA:Me18S-C1831 snoRNA:Me18S-C1968 snoRNA:Me18S-C419 snoRNA:Me18S-G1620 snoRNA:Me18S-G1952 snoRNA:Me18S-U1356a snoRNA:Me18S-U1356b snoRNA:Me28S-A1322 snoRNA:Me28S-A1666a snoRNA:Me28S-A2113 snoRNA:Me28S-A3407a snoRNA:Me28S-A774a snoRNA:Me28S-A774b snoRNA:Me28S-C2645a snoRNA:Me28S-C2645b snoRNA:Me28S-C2645c snoRNA:Me28S-C3227a snoRNA:Me28S-C3227b snoRNA:Me28S-G2173 snoRNA:Me28S-G3081a snoRNA:Me28S-G3253
snoRNA:Me28S-G3255a snoRNA:Me28S-G980 snoRNA:Me28S-U1848 snoRNA:Me28S-U2134a snoRNA:Me28S-U2134b snoRNA:Me28S-U3344a snoRNA:MeU6-A47 snoRNA:Or-aca2 snoRNA:Or-aca4 snoRNA:Or-aca5 snoRNA:Or-CD11a snoRNA:Or-CD11b snoRNA:Or-CD11c snoRNA:Or-CD8 snoRNA:Psi18S-1086 snoRNA:Psi18S-1275 snoRNA:Psi18S-1295 snoRNA:Psi18S-176 snoRNA:Psi18S-525a snoRNA:Psi18S-525b snoRNA:Psi18S-525c snoRNA:Psi18S-525h snoRNA:Psi18S-640a snoRNA:Psi18S-640e snoRNA:Psi18S-920
snoRNA:Psi18S-996 snoRNA:Psi28S-1153 snoRNA:Psi28S-1175a snoRNA:Psi28S-1180 snoRNA:Psi28S-1232 snoRNA:Psi28S-2442a snoRNA:Psi28S-2444 snoRNA:Psi28S-2562 snoRNA:Psi28S-2622 snoRNA:Psi28S-2626 snoRNA:Psi28S-2648 snoRNA:Psi28S-2949 snoRNA:Psi28S-3305a snoRNA:Psi28S-3305b snoRNA:Psi28S-3308 snoRNA:Psi28S-3327a snoRNA:Psi28S-3342 snoRNA:Psi28S-3405a snoRNA:Psi28S-3405b snoRNA:Psi28S-3405c snoRNA:SC35-a snoRNA:SC35-b snoRNA:U14:30Ea snoRNA:U14:30Eb snoRNA:U3:54Ab
snoRNA:U49:66Da snoRNA:U49:66Db Snp sNPF Snr1 Snrk snRNA:LU snRNA:U11 snRNA:U12 snRNA:U1:21D snRNA:U1:95Ca snRNA:U2:34ABb snRNA:U2:34ABc snRNA:U4:39B snRNA:U4atac snRNA:U5:34A snRNA:U5:35D snRNA:U5:63BC snRNA:U6:96Ac snRNA:U7 snRNP-U1-70K snRNP-U1-C SNRPG Snup Snx1
Snx16 Snx17 Snx21 Snx27 Snx3 Snx6 snz so sob Sobp Socs16D Socs36E Socs44A Sod1 Sod2 Sod3 Sodh2 sofe sog sol solo Son sordd1 Sos soti
sotv Sou sowah Sox102F Sox14 Sox21a Sox21b SoxN SoYb Sp1 SP1173 Sp212 sp3 Sp7 spag Spag1 SPARC spartin spas Spase12 Spase22-23 Spase25 spaw Spc105R Spc25
spd-2 spdi SpdS Spec2 spel1 spen Spf30 Spf45 spg Spg7 SPH93 spi spict spidey spin Spindly spir spirit Sply Spn spn-A spn-B spn-D spn-E spn-F
Spn27A Spn28Db Spn28Dc Spn31A Spn42Da Spn42Db Spn42Dc Spn42De Spn55B Spn77Bb Spn88Ea Spn88Eb SPoCk spoon Spp SppL Spps Spred spri sprt Sps1 Sps2 Spt Spt-I Spt20
Spt3 spt4 Spt5 Spt6 Spt7 Sptz Spx spz spz6 sqd sqh Sqor squ sqz sr Sr-CI Sr-CIII Sr-CIV sra Sras Src42A Src64B SREBP Srg3 srl
Srlp srp Srp14 Srp19 Srp54 Srp54k Srp68 Srp72 Srp9 SrpRalpha SrpRbeta Srrm1 Srrm234 srw Srx Sry-alpha Sry-beta Sry-delta ss Ssadh Ssb-c31a Ssdp Sse ssh Ssk
Ssl1 ssp ssp2 ssp3 SsRbeta Ssrp sstn Ssu72 ssx sta stac stai Stam Start1 stas Stat92E stau stc stck ste24a step stg sti stil Stim
Sting Stip1 stj stl Stlk stmA Stoml2 strat Strica Strip Strn-Mlck Strump Stt3A Stt3B STUB1 sturkopf stv stwl stx sty Su(dx) su(f) Su(fu) Su(H) su(Hw)
Su(P) su(r) su(sable) Su(Tpl) Su(var)2-10 Su(var)2-HP2 Su(var)205 Su(var)3-3 Su(var)3-7 su(w[a]) Su(z)12 Su(z)2 sub subdued sug Sugb Sulf1 Sumo sun sunn superdeath Sur-8 Surf1 Surf4 Surf6
sut1 sut3 SuUR Suv3 sv Svil Svip svp svr sw swa Swim SWIP Swip-1 swm sws Sws1 Swt1 sxc Sxl Syb syd Sym Syn1 Syn2
Synd Syngr Synj Syp Sys1 Syt14 Syx13 Syx16 Syx17 Syx18 Syx1A Syx4 Syx5 Syx6 Syx7 Syx8 t-cup T3dh T48 Tab2 tacc Taf1 Taf10 Taf10b Taf11
Taf12 Taf13 TAF1B TAF1C-like Taf2 Taf3 Taf4 Taf5 Taf6 Taf7 Taf8 Taf9 tai Tailor Tak1 Taldo tamo Tango10 Tango11 Tango14 Tango2 Tango4 Tango5 Tango6 Tango9
tank tant Tao Tap42 tapas Tapdelta tara Targ1 Targ2 Targ3 Task7 Tasp1 tau tay Taz Tb Tbc1d15-17 TBC1D16 Tbc1d22 TBC1D23 TBC1D5 TBC1d7 Tbc1d8-9 Tbca Tbcb
Tbcc Tbcd Tbce TbCMF46 Tbp TBPH Tcs1 Tcs3 Tcs4 Tcs5 Tcs6 Tctp Tdg Tdrd3 tea tef tefu Teh1 Tehao tei tej Tektin-C temp Ten-a Tep1
Tep2 Tep3 Tep4 Tep5Psi Tes Tet tex tey TFAM TfAP-2 Tfb1 Tfb4 Tfb5 TfIIA-L TfIIA-S TfIIB TfIIEalpha TfIIEbeta TfIIFalpha TfIIFbeta TfIIS Tg Tgi tgo Tgs1
Tgt TH1 THADA THG tHMG1 tHMG2 tho2 thoc5 thoc6 thoc7 Thor thr ThrRS ths thw Tif-IA Tig Tim10 Tim17b Tim17b1 Tim23 Tim8 Tim9a Tim9b timeout
Timp tin Tina-1 tinc Tip60 Tis11 Tk tko TkR99D tkv Tl Tlk Tm1 TM4SF TM9SF2 TM9SF3 TM9SF4 Tmem131 Tmem18 Tmem214 TMEM216 Tmem43 Tmem63 Tmep Tmf
Tmhs tmod Tmtc1 Tmtc2 Tmtc3 Tmtc4 Tmx3 tna Tnks Tnpo Tnpo-SR Tob toc tok Toll-7 Tollo Tom20 Tom40 Tom7 Tom70 Tomosyn Top1 Top2 Top3alpha Top3beta
Topors tor TORIP Torsin tos TotA tou tow toy TP53INP Tpc1 Tpi TpnC73F TppII Tpr2 Tpst Tpt tra tra2 Traf4 Traf6 tral TRAM Trap1 Trax
trbd trbl trc Trc8 Tre1 Treh trem Tret1-1 Trf Trf2 Trf4-1 trh Trim9 trio Trissin trk Trl Trm1 Trm7-32 Trm7-34 Trmt112 Trmt6 Trmt61 trn tRNA:Ala-AGC-2-1
tRNA:Ala-AGC-2-11 tRNA:Ala-AGC-2-6 tRNA:Ala-AGC-2-7 tRNA:Ala-AGC-2-8 tRNA:Ala-CGC-1-1 tRNA:Ala-CGC-1-2 tRNA:Ala-CGC-1-3 tRNA:Ala-TGC-1-1 tRNA:Arg-ACG-1-1 tRNA:Arg-ACG-1-4 tRNA:Arg-CCT-1-2 tRNA:Arg-CCT-1-3 tRNA:Arg-TCG-2-2 tRNA:Arg-TCG-2-4 tRNA:Arg-TCT-1-1 tRNA:Asp-GTC-1-2 tRNA:Asp-GTC-1-3 tRNA:Asp-GTC-1-4 tRNA:Asp-GTC-1-5 tRNA:Asp-GTC-1-6 tRNA:Asp-GTC-1-8 tRNA:Asp-GTC-2-1 tRNA:Cys-GCA-1-1 tRNA:Cys-GCA-1-2 tRNA:Cys-GCA-1-3
tRNA:Cys-GCA-1-4 tRNA:Cys-GCA-2-1 tRNA:Cys-GCA-3-1 tRNA:Gln-CTG-2-4 tRNA:Gln-CTG-3-1 tRNA:Gln-TTG-1-2 tRNA:Gln-TTG-1-3 tRNA:Glu-CTC-2-1 tRNA:Glu-CTC-2-2 tRNA:Glu-CTC-2-3 tRNA:Glu-CTC-3-4 tRNA:Glu-CTC-3-5 tRNA:Glu-CTC-3-6 tRNA:Glu-CTC-3-7 tRNA:Glu-CTC-3-9 tRNA:Glu-CTC-5-1Psi tRNA:Glu-TTC-1-3 tRNA:Glu-TTC-1-4 tRNA:Glu-TTC-1-5 tRNA:Glu-TTC-1-6 tRNA:Gly-GCC-1-12 tRNA:Gly-GCC-1-13 tRNA:Gly-GCC-1-2 tRNA:Gly-TCC-1-2 tRNA:Gly-TCC-1-3
tRNA:Gly-TCC-1-4 tRNA:Gly-TCC-2-2 tRNA:His-GTG-1-1 tRNA:His-GTG-1-2 tRNA:His-GTG-1-3 tRNA:His-GTG-1-4 tRNA:His-GTG-2-1Psi tRNA:Ile-AAT-1-8 tRNA:Ile-AAT-2-1Psi tRNA:Ile-TAT-1-1 tRNA:iMet-CAT-1-1 tRNA:iMet-CAT-1-4 tRNA:iMet-CAT-1-5 tRNA:Leu-AAG-1-3 tRNA:Leu-CAA-1-1 tRNA:Leu-CAA-2-3 tRNA:Leu-CAG-1-5 tRNA:Leu-CAG-1-6 tRNA:Leu-TAA-2-1 tRNA:Leu-TAG-1-1 tRNA:Leu-TAG-1-2 tRNA:Lys-CTT-1-10 tRNA:Lys-CTT-1-11 tRNA:Lys-CTT-1-12 tRNA:Lys-CTT-1-13
tRNA:Lys-CTT-1-5 tRNA:Lys-CTT-2-1Psi tRNA:Lys-TTT-1-1 tRNA:Lys-TTT-2-1 tRNA:Lys-TTT-2-2 tRNA:Lys-TTT-2-3 tRNA:Met-CAT-1-1 tRNA:Met-CAT-1-2 tRNA:Met-CAT-2-1 tRNA:Phe-GAA-1-3 tRNA:Phe-GAA-1-4 tRNA:Phe-GAA-1-5 tRNA:Phe-GAA-1-7 tRNA:Pro-AGG-1-1 tRNA:Pro-AGG-1-2 tRNA:Pro-AGG-1-3 tRNA:Pro-AGG-1-4 tRNA:Pro-CGG-1-1 tRNA:Pro-CGG-2-2 tRNA:Pro-CGG-2-3 tRNA:Pro-TGG-1-4 tRNA:Pro-TGG-1-5 tRNA:Ser-AGA-2-4 tRNA:Ser-CGA-1-4 tRNA:Ser-GCT-1-1
tRNA:Ser-GCT-2-4 tRNA:Ser-GCT-2-5 tRNA:Ser-TGA-1-1 tRNA:Ser-TGA-2-1 tRNA:Thr-AGT-1-2 tRNA:Thr-AGT-1-4 tRNA:Thr-AGT-1-7 tRNA:Thr-AGT-2-1 tRNA:Thr-CGT-1-1 tRNA:Thr-CGT-1-2 tRNA:Thr-CGT-1-3 tRNA:Thr-TGT-2-1 tRNA:Thr-TGT-2-3 tRNA:Thr-TGT-2-4 tRNA:Trp-CCA-2-1 tRNA:Trp-CCA-2-2 tRNA:Trp-CCA-2-3 tRNA:Trp-CCA-2-4 tRNA:Trp-CCA-2-5 tRNA:Trp-CCA-2-6 tRNA:Tyr-GTA-1-4 tRNA:Tyr-GTA-1-5 tRNA:Tyr-GTA-1-6 tRNA:Tyr-GTA-1-7 tRNA:Tyr-GTA-1-8
tRNA:Val-AAC-2-1 tRNA:Val-AAC-2-2 tRNA:Val-AAC-2-3 tRNA:Val-CAC-1-1 tRNA:Val-CAC-2-2 tRNA:Val-CAC-2-6 tRNA:Val-TAC-1-1 trol Trp1 Trpgamma Trpm TrpRS TrpRS-m trr Trs20 Trs23 Trs31 Trs33 trsn trus trx Trx2 Trxr1 TrxT Try29F
Ts Tsc1 Tsen15 Tsen2 Tsen34 Tsen54 Tsf2 Tsf3 TSG101 tsh Tsp Tsp26A Tsp39D Tsp3A Tsp42Ed Tsp42Ee Tsp42Ef Tsp42Eg Tsp42Ej Tsp47F Tsp66E Tsp86D Tsp96F Tsp97E Tspo
tsr Tsr1 tst tsu Ttc1 Ttc19 Ttc7 Ttd14 tth Tti1 ttk TTLL12 TTLL15 TTLL4A TTLL4B TTLL5 ttm50 ttv tty tub tud Tudor-SN tum tun tup
Tusp tut tutl TwdlU twe tweek twf twi twin twit twr tws twy twz tx Txl tyf TyrRS TyrRS-m tzn U2A U2af38 U2af50 U3-55K U4-U6-60K
Uba1 Uba2 Uba3 Uba4 Uba5 Ubc10 Ubc2 Ubc4 Ubc6 Ubc7 UbcE2H UbcE2M Ube3a Ube4A Ube4B Ubi-p5E Ubi-p63E ubl UBL3 Ublcp1 Ubqn Ubr1 Ubr3 Uch Uch-L5
Uck Ucp4A udd udt Uev1A Ufc1 Ufd1 Ufd4 Ufl1 Ufm1 Ufsp1 Ufsp2 Ugalt Uggt UGP Ugt302C1 Ugt303B2 Ugt316A1 Ugt317A1 Ugt35A1 Ugt35C1 Ugt35D1 Ugt36A1 Ugt37D1 Ugt50B3
Uhg1 Uhg2 Uhg3 Uhg4 Uhg5 Uhg8 UK114 Ulp1 unc unc-104 Unc-115a unc-119 unc-13 unc-4 unc-5 Unc-76 Unc50 uncNacbeta und unk uno Unr upd2 upd3 Upf1
Upf2 Upf3 upSET Uqcc1 UQCR-11 UQCR-14 UQCR-6.4 UQCR-C1 UQCR-C2 UQCR-Q uri Urm1 Urod Uros1 Use1 Usf ush usp Usp1 Usp10 Usp12-46 Usp14 Usp15-31 Usp16-45 Usp2
Usp20-33 Usp30 Usp32 Usp39 Usp47 Usp5 Usp7 Usp8 Utx Uvrag Uxs Uxt uzip ValRS ValRS-m Vamp7 Vang vap Vap33 vari vas Vav veil velo Veneno
ver vers vg Vha100-1 Vha100-2 Vha100-4 Vha13 Vha14-1 Vha16-1 Vha16-5 Vha26 Vha36-1 Vha55 Vha68-1 Vha68-2 VhaAC39-1 VhaAC45 VhaM9.7-a VhaM9.7-b VhaM9.7-c VhaPPA1-1 VhaSFD Vhl viaf vib
vig vig2 vih vilya vimar Vinc vir vir-1 vis vito vkg vlc Vlet vls Vm26Aa Vm32E Vmat Vml vnc Vps11 Vps13 Vps13B Vps13D Vps15 Vps16A
Vps16B Vps2 Vps20 Vps24 Vps25 Vps26 Vps28 Vps29 Vps33B Vps35 Vps36 Vps37B Vps39 Vps4 Vps45 Vps50 Vps51 Vps52 Vps53 Vps60 Vps8 vret vri Vrp1 vsg
Vsp37A Vsx1 Vsx2 Vta1 vtd Vti1a vvl wac wake wal wap wapl wash WASp waw wb Wbp2 wcd wcy wda wdb wde Wdfy2 wdn wdp
Wdr24 Wdr33 Wdr37 Wdr59 Wdr62 WDR79 Wdr81 Wdr82 Wdr92 wds wech Wee1 wek wfs1 wg wge wgn whd wisp wit wkd wls wmd wnd Wnk
Wnt4 Wnt5 woc wol wrd wrm1 wrm2 WRNexo Wsck wts wuho wun wun2 wus Wwox X11L x16 Xbp1 Xe7 xit XNP Xpac Xpc Xpd Xport-A
Xport-B XRCC1 Xrcc2 Xrp1 Xxylt yata yellow-f yellow-f2 yellow-g yellow-h yem Yeti yin Yip1d1 yip2 yki Ykt6 YL-1 YME1L Yod1 Ype Ypel yps yrt Ythdc1
Ythdf ytr yuri z Z600 Zaf1 ZAP3 Zasp52 Zasp66 ZC3H3 Zcchc7 zda Zdhhc8 zetaCOP zf30C zfh1 zfh2 Zfrp8 Zif Zip102B Zip48C Zip88E Zip89B Zip99C ZIPIC
Zir Ziz zld Zmynd8 Zn72D ZnT35C ZnT41F ZnT49B ZnT63C ZnT77C ZnT86D zormin zpg Zpr1 zuc Zw Zw10 Zwilch Zyx
